fatty acid synthase activity
Drosophila melanogaster, Gene Ontology annotations

Catalysis of the reaction: acetyl-CoA + n malonyl-CoA + 2n NADPH + 2n H+ = long-chain fatty acid + n+1 CoA + n CO2 + 2n NADP+.

Identifier: GO:0004312
Synonyms: fatty-acid synthase activity
Parent terms: is a acyltransferase activity, transferring groups other than amino-acyl groups
Aspect: molecular function
Evidence codes: IBA biological aspect of ancestor; IDA direct assay; IEA electronic annotation; IMP mutant phenotype

Genes annotated directly (3):
- FASN1 (Fatty acid synthase 1): enables, IDA PMID:2121604; IDA PMID:36459649; IEA; IBA
- FASN2 (Fatty acid synthase 2): enables, IMP PMID:24526311; IEA; IBA
- FASN3 (Fatty acid synthase 3): enables, IEA; IBA
